GO term: sodium ion transmembrane transport
Species: Drosophila melanogaster
Database: Gene Ontology annotations
Description: A process in which a sodium ion is transported from one side of a membrane to the other by means of some agent such as a transporter or pore.
Identifier: GO:0035725
Synonyms: sodium ion membrane transport
Parent terms: is a sodium ion transport; is a monoatomic cation transmembrane transport
Child terms with annotated genes: sodium ion export across plasma membrane (8); sodium ion import across plasma membrane (2)
Aspect: biological process
Evidence codes: IBA biological aspect of ancestor; IDA direct assay; IEA electronic annotation; IMP mutant phenotype; ISS sequence or structural similarity

Genes annotated directly (6):
- Nach (nach): involved in, IMP PMID:28017617; IBA; IEA
- NaCP60E (Na channel protein 60E): involved in, ISS; IBA; IEA
- Ndae1 (Na[+]-driven anion exchanger 1): involved in, IDA PMID:10827195; IEA
- para (paralytic): involved in, IDA PMID:16263118; IDA PMID:16325765; IMP PMID:24805083; IMP PMID:28326013; 3 more
- ppk19 (pickpocket 19): involved in, IDA PMID:36319833; IBA
- Recs1 (Recs1): involved in, IMP PMID:34767445

Genes annotated directly: involved in, IEA (29):
Atpalpha, bumpel, Ca-alpha1T, CG1090, CG12061, CG12376, CG13223, CG14743, CG14744, CG17167, CG5348, dmGlut, Ir76b, JYalpha, kumpel, Letm1, na, NaPi-III, Nckx30C, Nha1, Nha2, Nhe1, Nhe2, Nhe3, rumpel,
Smvt, tipE, VGlut, zyd

Genes annotated directly: involved in, IBA (40):
- bdg (bedraggled)
- blot (bloated tubules)
- CG10804 (uncharacterized protein)
- CG13793 (uncharacterized protein)
- CG13794 (uncharacterized protein)
- CG13795 (uncharacterized protein)
- CG13796 (uncharacterized protein)
- CG15279 (uncharacterized protein)
- CG1698 (uncharacterized protein)
- CG31904 (uncharacterized protein)
- CG33296 (uncharacterized protein)
- CG43066 (uncharacterized protein)
- CG4476 (uncharacterized protein)
- CG8850 (uncharacterized protein)
- DAT (Dopamine transporter)
- Gat (GABA transporter)
- GlyT (Glycine transporter)
- Ih (I[[h]] channel)
- ine (inebriated)
- List (Lithium-inducible SLC6 transporter)
- NAAT1 (Nutrient Amino Acid Transporter 1)
- Ncc69 (sodium chloride cotransporter 69)
- NKCC (sodium potassium chloride cotransporter)
- Ntl (Neurotransmitter transporter-like)
- ppk11 (pickpocket 11)
- ppk12 (pickpocket 12)
- ppk15 (pickpocket 15)
- ppk17 (pickpocket 17)
- ppk18 (pickpocket 18)
- ppk24 (pickpocket 24)
- ppk25 (pickpocket 25)
- ppk26 (pickpocket 26)
- ppk27 (pickpocket 27)
- ppk28 (pickpocket 28)
- ppk3 (pickpocket 3)
- ppk30 (pickpocket 30)
- ppk31 (pickpocket 31)
- ppk7 (pickpocket 7)
- SerT (Serotonin transporter)
- unc80 (uncoordinated 80)

Genes annotated directly: involved in, IBA; IEA (16):
ppk23, rpk, ppk5, ppk13, ppk20, ppk16, Calx, ppk8, ppk21, ppk6, ppk9, ppk29, ppk22, ppk10, ppk, ppk14

Further genes annotated to more specific terms (6):
- nrv3 (nervana 3)
- CG33310 (uncharacterized protein)
- CG11703 (uncharacterized protein)
- nrv1 (nervana 1)
- CG5250 (uncharacterized protein)
- nrv2 (nervana 2)
